Organism: Homo sapiens
Source: Harmonizome dataset GO Biological Process Annotations 2023
Set type: biological process
Association: gene-biological process associations from curated gene annotations
Measurement: association by literature curation

Genes (13):
CBLB, CBLC, CHMP6, TSG101, VPS25, SOCS5, SOCS6, ZFYVE28, CBL, GPRC5A, ERRFI1, ZGPAT, SNX6

Gene list: negative regulation of epidermal growth factor-activated receptor activity
Any process that stops, prevents, or reduces the frequency, rate or extent of EGF-activated receptor activity. (Gene Ontology, GO_0007175)
Link: http://amigo.geneontology.org/amigo/term/GO_0007175
